ZNF552 (zinc finger protein 552)
Homo sapiens, ChEA3 tissue library, colon

Content: genes co-expressed with the factor in samples of this tissue

Co-expressed genes (300):
ZNF564, CTD-2331H12.8, ZNF28, ZNF808, DTWD2, PRELID2, ZNF214, LZIC, AC007790.4, TMEM260, NDUFS1, ZNF845, ZNF613, EXPH5, CCT4P2, ARFIP1, SACK1B, OR7E59P, ZNF729, RP11-231I13.2, OR7E12P, ZNF859P, MTMR8, RNF170, ZNF33B,
RP11-90D4.4, RP11-293A21.2, ZNF468, ZNF701, TRBV11-1, ZNF717, ZNF417, SNX13, RP11-27M5.1, CARMIL1, ACOT13, RPL31P58, RP1-102G20.4, AC144838.3, CTC-493P15.2, MCTP2, RP11-451O13.1, STON2, HSPE1P2, RP11-780M14.1, ANK3, RP11-583F24.5, SNRPGP10, LIMA1, CIR1P1,
PARP4, CFTR, RP11-486O13.5, ZNF57, OR4A21P, RP11-744H18.1, AC009541.1, DAP3P1, ZNF141, RP13-13A3.1, AC092646.1, ARHGEF38, PGGT1B, AC018880.1, NIPAL1, C1QBPP1, DEFB123, AC013467.1, OR10B1P, SEC11B, RP11-145A3.4, OR4N5, BOLA3P2, ACSM3, AC068538.2,
SH3YL1, CTD-2557P19.4, CTC-523E23.10, RP11-552J9.9, RP11-248J23.7, DEFA9P, CSNK1A1P3, HNMT, WBP1LP1, OR4P1P, RP11-101E19.8, AC012354.8, OR2T33, RP11-140I16.2, PRELID3BP5, FTLP19, DNAI4, SRIP3, RP11-960H2.1, OR56A4, COX5BP6, OR4K15, MICOS10P2, RP11-294C11.8, FSCB,
ZNF321P, AC136352.2, FHP1, MAN1A2P1, AUH, CLK2P1, RP11-374M1.10, OR6K1P, TPT1P1, SNX14, FKBP4P6, TUBB8P10, RP4-796I17.5, BMPR1AP1, SLC35A3, NHLRC1, GABRG1, CYP2T3P, SCAPER, BCKDHB, SFTPC, AK4P6, AC016734.2, PPARG, RPS20P21,
RP11-1110J8.1, AC092638.1, SYNJ2BP, AC019185.2, CTD-2528L19.3, DASS-161H22.6, ZNF587B, PPARGC1A, TRBV11-3, SMIM14, RP11-262D11.2, ZNF603P, RP11-521A24.1, MIOXP1, CH17-60O17.4, BKGD, GGT2P, RPL17P43, RP11-104C4.6, RP11-347H15.5, ZNF254, ZNF780B, RP11-351I21.6, KHDC1P1, POLR3B,
ADAD2, SERBP1P6, OR2AT1P, TAS2R5, TUBAP1, CLPS, DUX4, ATP1B3P1, PIH1D2, PANK3, IGKV1D-22, LONRF2P2, SPO11, ILDR1, KMT5B, NAPEPLD, SLC10A5, RP11-588L15.1, AP000705.8, DIAPH2, MAP7, SERINC5, MIER1, PLCH1, KLKP1,
HNRNPA1P1, CIAO2AP2, RP11-56M3.1, RP4-725G10.3, LCOR, CH17-128G5.1, IGHV1OR15-6, FTLP8, RP4-801G22.2, HSDL2, NSUN3, C3orf49, WFDC6, RP1-144F13.4, OR7E125P, RP11-570P14.1, USP54, STX17, LMBRD2, FMO6P, NHP2P2, ZNF91, VDAC1P2, SNAPC3, CTD-3006G17.2,
TDRD7, RPL12P6, MTCO1P46, OPN4, RPS15AP24, CNGB3, PIERCE2, MLYCD, COG2, FAM135A, KIF16B, NPM1P17, CTD-2315A10.2, SNX4, FAR2, GRAMD4P7, IYD, NSUN7, BORCS7, RP11-266L9.4, MEP1AP4, POF1B, RP11-554D14.4, NEK2P4, FGD4,
GCOM1, ZNF573, ZNF816, MARVELD2, ZNF776, ZNF252P, SPG11, TMEFF2, ZNF33A, TRDV1, FMN1, SH3BGRL2, AADACL3, AL161905.1, GCC2, TSGA10, CH17-262O2.1, SEMA5A, LRRC19, SLC9A2, PIGN, HMGN2P46, ZNF627, IGLV11-55, HSPE1P8,
ERVFRD-1, AC007389.2, CRADD, SAMD12, TSPAN6, BROX, TMEM170A, SLC25A39P1, PEX1, KDM4C, FRRS1, GRHL2, NR3C2, NPAP1P4, CTTNBP2NL, SUDS3, RP11-504P24.3, SYTL2, LYZL1, UEVLD, SFTPA1, ARHGAP42, GIPC2, C4orf33, MECOM,
OCLN, TPM3P2, SPAG16, CLCA2, SIRAL1, COX11, BAZ2B, ATAD2B, PEX13, NDUFA5, PLCE1, PPP1R36, EHF, FRYL, ZNF814, ANKS4B, AC068279.3, SMPDL3B, TMEM168, RP11-211N8.6, FNDC9, AKAP5, CAMK2D, SLC30A9, SLC4A10
